Organism: Macaca mulatta
Source: Gene Ontology annotations
Aspect: biological process
Evidence codes: IBA biological aspect of ancestor; IEA electronic annotation

Genes annotated directly (3):
- SCN5A (sodium voltage-gated channel alpha subunit 5): involved in, IEA
- ACTN3 (actinin alpha 3): involved in, IEA
- DMD (dystrophin): involved in, IBA

Further genes annotated to more specific terms (126):
EDN1, TNFRSF1A, EDN3, HAND2, CALM3, EDN2, ADRA1B, SCN10A, CHRM3, GATA5, JPH4, SRF, OXT, GPER1, NMU, ANK2, JPH3, PRKG1, TRPC3, NEUROG1, A0A5F8APL3, CASQ1, SPX, CALM2, LMNA,
SETD3, ADRB3, NOL3, TACR1, GRK2, ADRA1A, SMAD7, SLC9A1, DSC2, ZDHHC21, MYOG, ADRA2C, C11H12orf57, HDAC4, FOXO3, MTPN, LMCD1, PDE9A, DOCK5, UTS2R, ATP1A4, GJA5, HCN4, PKP2, RANGRF,
JPH2, CHRM2, AKAP9, RGS2, DSG2, CAMK2G, TWF1, ADRA2A, JUP, ATP2B1, PROK2, FBXO32, EHD3, RYR2, TNNT3, ATP1B1, CLIC2, FKBP1A, ACE2, TIFAB, ZC3H12A, SLC8A3, CTNNA3, ATP2A1, BMP10,
CASQ2, TRPM4, IGF1, MYH6, JPH1, ATP2B4, F2R, TNNT2, STRIT1, INS, RNF207, DOCK4, KBTBD13, MYOCD, ADRB2, SRI, CTTN, OXTR, AKAP6, MEF2A, KCNQ1, SOD1, ADGRD1, CALHM5, ATP2A2,
MYMK, P2RX4, TNNT1, CALM1, CAV3, TACR2, NOTCH1, ADRA2B, OXGR1, FPGT, TNNC1, CACNA1C, KCNJ2, DLG1, MYLK2, ATP1A2, GSTM4, DSP, TTN, SCN4A, ROCK1, MYL3, LOC694289, FKBP1B, SPHK1,
NPPA

GO term: regulation of muscle system process
Any process that modulates the frequency, rate or extent of a muscle system process, a multicellular organismal process carried out by any of the organs or tissues in a muscle system.
Identifier: GO:0090257
Parent terms: is a regulation of system process
Regulates: regulates muscle system process
Child terms with annotated genes: regulation of muscle contraction (103); regulation of muscle hypertrophy (23); regulation of muscle adaptation (29); regulation of relaxation of muscle (8)
